SW1710
Homo sapiens, Harmonizome dataset GDSC Cell Line Gene Expression Profiles

disease: carcinoma, transitional cell (Cell Line Ontology, CLO_0009213)

Set type: cell line
Association: gene-cell line associations by differential expression of gene across cell lines
Measurement: gene expression by microarray

High expression (77):
WTAP, KCNJ16, KALRN, EVC, NR1H4, VCAM1, STAT1, KL, SEPTIN2, CXCL6, CRYZ, PBLD, ITM2B, BET1, KCNJ15, ACSL4, GGT1, FXYD2, RARRES2, BICC1, NDFIP1, CNDP2, GNG11, IMPA2, HABP2,
RELN, UGT2A3, HNF1B, MALT1, CDH6, HBP1, SLC17A3, NPC1, ARHGAP1, HAVCR1, AQP9, PDZK1IP1, ADAMTS3, CTSC, GLS, CXCL5, ITGAV, PPP2R3A, CRYAB, UBE2E3, PPM1D, CLEC4E, SIM1, FHOD3, DYNC2LI1,
SAA4, AKR1B1, HSPA12A, TGOLN2, CXCL12, UGT2B28, CXCL1, CPD, TP53BP2, NFE2L2, RBPMS, HOXA9, PDZK1, SLC17A2, ENPEP, SOD2, UGCG, SAA1, SLC4A4, ABCA1, LRRC61, CDH16, NIT2, TPK1, CHRDL1,
VCAN, APPBP2

Low expression (267):
THRAP3, LTBP4, MYO15A, POLR2B, MTMR7, PLAC4, TTN, MMRN2, LRFN4, KCTD15, ADD2, ACKR5, OGN, CA1, TAOK1, PAK1IP1, ALPL, TOMM40, PER1, VCPIP1, HSD17B2, PIPOX, EPB41, HEPH, SGK3,
PADI4, TM7SF2, LOC57399, PTPRB, TSSK2, SYT1, CHD8, LINC00652, EXOSC9, ZNF749, NFRKB, KCNH7, SPARCL1, CCNP, DRP2, F9, CALML4, INTS7, SERPINA2, ZNF415, NUFIP1, DDX3Y, ETV7, CCNT1, CALML3,
NOX3, CTRL, EIF2S1, BRCA2, SYN3, DDX54, SELENOP, TTLL5, UCP1, LEFTY1, OPRM1, CD247, ABCG4, CYP4F12, PART1, SIX3, TAF5L, GABRG3, PREX2, FYB1, FUT1, AKAP8L, FRMPD1, ELSPBP1, VPS11,
CRYBB2, GATA2, KCTD20, ANKRD11, CD207, SLC7A1, CLIC2, SPRR1A, CHRNB4, COLGALT2, ELF5, GJB3, MMP25, SRP54, SNW1, ATP1B2, AKT1, MED6, CIDEB, LAMA4, PMP2, FGF21, H4C3, SPON1, STXBP6,
ABT1, PPP2R2A, ACSBG1, RNF19A, PARP2, VGF, PSMC1, NXPH4, KCNG1, PRSS1, NXPE4, FSHR, PECAM1, ASPN, ZNF550, NTRK2, PDIA2, KLHL1, MSX2, IRF4, NR5A2, CCL23, ASCC2, CDKN2A, DHODH,
DENND2A, SULT1E1, CELF2, PPP4R3A, HPX, CDHR2, DHPS, SLC24A3, LGALS14, TMEM35A, AFM, RBMS3, FHL5, NUDT11, CAMK2D, DNAI2, MARK3, TJP3, MARS1, OR7A5, PRSS21, CPN2, TP53AIP1, ZMYM5, MYBBP1A,
LGR5, APOB, GNAT1, KRT31, FRZB, ARCN1, CEP85, DAZL, CCDC59, SHANK1, POLR2D, TLR6, NOTCH4, GPRASP3, SMCP, H2BC10, ATP10B, PTPRJ, SIRAL2, ACR, CD8A, SRSF5, FCHO1, EXOSC8, BARX2,
EBF2, EDNRB, TBCA, IMPG2, OR1F2P, MLX, MAST4, ARID3B, RFPL2, ATXN2, CST8, COXFA4L2, CIDEA, IQGAP2, MTMR12, ATXN8OS, NUP58, LHX6, KRT75, GAL3ST4, COL11A1, CEBPG, USP12, CYLC1, TNFSF15,
SLC1A6, MASP2, GRM1, CLGN, TG, BRF1, PRDM16, SLC9A5, TNIP3, MRPL46, STATH, SH3TC1, CEBPE, NAV1, H2AC13, DELEC1, SUPT16H, DRAP1, SYN1, H3C10, TSHB, KCNMB2, H2AC18, IRAG2, RORB,
ARMCX5, GNL2, RIN3, CPB2, MRE11, WASF3, IMP4, NPDC1, KIF21B, RPRM, GNGT2, F2, RPL36AL, MUSK, TBX3, POU6F2, MYB, DOCK5, KIAA1654, CRYBG2, CYP7A1, CDO1, LRRC2, GPR27, MLNR,
TXNRD2, ABCG2, GPRC5D, ARVCF, MCAM, ADAM8, SH2D3C, IMMT, DEFA5, ALOX5AP, DGKB, DCAF13, ZNF208, CETN1, MYBPC3, SAP30BP, LILRA6
